GO term: isoprenoid biosynthetic process
Species: Drosophila melanogaster
Database: Gene Ontology annotations
Description: The chemical reactions and pathways resulting in the formation of an isoprenoid compound, isoprene (2-methylbuta-1,3-diene) or compounds containing or derived from linked isoprene (3-methyl-2-butenylene) residues.
Identifier: GO:0008299
Synonyms: isoprenoid anabolism; isoprenoid biosynthesis; isoprenoid formation; isoprenoid synthesis
Parent terms: is a isoprenoid metabolic process; is a lipid biosynthetic process
Child terms with annotated genes: isopentenyl diphosphate biosynthetic process (4); polyprenol biosynthetic process (1); terpenoid biosynthetic process (7)
Aspect: biological process
Evidence codes: IBA biological aspect of ancestor; IC inferred by curator; IEA electronic annotation; ISS sequence or structural similarity; TAS traceable author statement

Genes annotated directly (11):
- Coq2 (Coenzyme Q biosynthesis protein 2): involved in, IEA
- Fpps (Farnesyl pyrophosphate synthase): involved in, IEA
- Hmgcr (HMG Coenzyme A reductase): involved in, TAS PMID:12814944; IEA; IBA
- Hmgs (HMG Coenzyme A synthase): involved in, IEA
- Idi (Isopentenyl-diphosphate delta isomerase): involved in, IEA; ISS PMID:22758915
- Mvd (Mevalonate diphosphate decarboxylase): involved in, IEA; ISS PMID:14960281
- Mvk (Mevalonate kinase): involved in, IEA; ISS PMID:14960281; ISS PMID:22758915
- Pdss2 (Decaprenyl diphosphate synthase subunit 2): involved in, IBA
- Pmvk (Phosphomevalonate kinase): involved in, IC PMID:14960281
- qless (qless): involved in, IEA; IBA
- qm (quemao): involved in, IEA; IBA

Further genes annotated to more specific terms (7):
- CG15739 (uncharacterized protein)
- Dhdds (Dehydrodolichyl diphosphate synthase subunit)
- Dpm1 (Dolichyl-phosphate mannosyltransferase subunit 1)
- Dpm2 (Dolichyl-phosphate mannosyltransferase subunit 2)
- Dpm3 (Dolichyl-phosphate mannosyltransferase subunit 3)
- jhamt (juvenile hormone acid methyltransferase)
- ninaB (neither inactivation nor afterpotential B)
